maintenance of protein location in nucleus
Gallus gallus, Gene Ontology annotations

Any process in which a protein is maintained in the nucleus and prevented from moving elsewhere. These include sequestration within the nucleus, protein stabilization to prevent transport elsewhere and the active retrieval of proteins that escape the nucleus.

Identifier: GO:0051457
Synonyms: maintenance of nuclear protein localization; maintenance of protein location in cell nucleus
Parent terms: is a maintenance of protein localization in organelle; part of protein localization to nucleus
Child terms with annotated genes: negative regulation of protein export from nucleus (4); nuclear matrix anchoring at nuclear membrane (2)
Aspect: biological process
Evidence codes: IEA electronic annotation; ISS sequence or structural similarity

Genes annotated directly (1):
- ARL2BP (ADP ribosylation factor like GTPase 2 binding protein): involved in, ISS

Genes annotated directly: involved in, IEA (7):
- TAF8 (TATA-box binding protein associated factor 8)
- BBS4 (Bardet-Biedl syndrome 4)
- TAF3 (TATA-box binding protein associated factor 3)
- HNRNPU (heterogeneous nuclear ribonucleoprotein U)
- TOPORS (TOP1 binding arginine/serine rich protein)
- SUPT7L (SPT7-like STAGA complex gamma subunit)
- PGR (progesterone receptor)

Further genes annotated to more specific terms (6):
BARD1, FAM76B, PARK7, RANGAP1, SUN1, SUN2
